oxidative stress-induced premature senescence
Rattus norvegicus, Gene Ontology annotations

A cellular senescence process associated with the dismantling of a cell as a response to oxidative stress, e.g. high levels of reactive oxygen species, such as superoxide anions, hydrogen peroxide, and hydroxyl radicals.

Identifier: GO:0090403
Parent terms: is a stress-induced premature senescence; part of cellular response to oxidative stress
Aspect: biological process
Evidence codes: IEA electronic annotation; ISO sequence orthology; ISS sequence or structural similarity

Genes annotated directly (4):
- Bmal1 (basic helix-loop-helix ARNT like 1): involved in, ISS; ISO
- Pla2r1 (phospholipase A2 receptor 1): involved in, ISS; IEA; ISO
- Tp53 (tumor protein p53): involved in, ISO
- Wnt16 (Wnt family member 16): involved in, IEA; ISO
